Organism: Nakaseomyces glabratus CBS 138
Source: Gene Ontology annotations
Aspect: biological process
Evidence codes: IEA electronic annotation

Genes annotated directly: acts upstream of or within, IEA (4):
- CAGL0G02827g
- CAGL0K01133g
- CAGL0K02783g
- CAP2 (F-actin-capping protein subunit beta)

GO term: mating projection actin fusion focus assembly
The aggregation, arrangement and bonding together of a set of components to form an actin fusion focus.
Identifier: GO:1904600
Synonyms: actin fusion focus formation
Parent terms: is a actin cytoskeleton organization; part of cytogamy
